# DACH2 (dachshund family transcription factor 2)

Organism: Homo sapiens
Source: ChEA3, GTEx co-expression library
Content: the 300 genes whose expression follows the factor's most closely across GTEx samples

Co-expressed genes (300):
PLPPR5, C2orf80, PNMA2, EFNB3, PLPPR4, GRIN2B, CSRNP3, KCNQ3, VSTM2A, IDS, MAP2, LRRC7, JAKMIP1, DCTN1-AS1, GRM7, SORCS3, ARF3, GABRB3, CDH9, LINC01122, NSG2, CAMKV, ACTR3B, PPP4R4, NSF,
GRIA3, GAD1, NRSN1, CDH8, AK5, FGF13, RAB3C, PPP3R1, AJAP1, SH2D5, PLPPR3, ARHGEF9, CSMD3, CFAP20DC-AS1, GABRA5, DCX, CACNA1E, PCDH8, NECAB2, CALM3, PIANP, VSTM2A-OT1, LRRTM1, PPP2R2B, GABRA3,
CAMK1G, PREPL, KCNIP4, FRMPD4, PTPRN2, CDK5, B4GAT1, LRRTM2, CACNG3, AKAP5, CHRNB2, GRIA2, SMIM45, ATP6V1H, NETO1, UCHL1, CHN1, CELF5, DPF1, SNTG1, MAGEE1, KCNK4, PRKCG, NRG3, MORN4,
SLC9A6, ANKS1B, ASTN1, TAGLN3, GLRB, SYN2, SHISA9, TMEM130, ADGRB2, GAD2, LRRC4C, SOX1-OT, SHISA7, DLGAP2, APBA1, PRKACB, FOXG1, BEX4, MAPK1, LRRTM3, C4orf50, ICAM5, ARNT2, ELFN2, PPFIA2,
MAP7D2, DLG2, BEX5, GABRA4, FBXL16, EPB41L1, MYT1L, RAB6B, KCNIP1, C11orf87, CDK5R2, RAPGEF4-AS1, NCDN, OPRK1, SYT5, FRRS1L, SLC4A10, GABRG2, ATL1, INHBA-AS1, ATCAY, DLG4, ANKRD34C-AS1, HPCAL4, RTN3,
BEX2, RGS7, RIMS4, KIF3C, GAP43, ABI2, TSPAN7, GPR45, GNG3, WNT10B, NAPB, EPHX4, KCTD16, TMEM132D, STK32C, PNMA8A, C1orf216, RFK, BEX1, SLC2A13, SLITRK5, SNX32, AASDHPPT, PACSIN1, CEP15,
PGM2L1, LMTK3, SOWAHA, JPH3, SLC32A1, ST8SIA3, NCS1, HMGCLL1, FAM120A2P, WASF1, PNMA8B, BTBD9, FAIM2, PSD, PRMT8, RAB6A, SERP2, LINC01616, NECAB1, CGREF1, SNPH, JPH4, STMN3, ELMOD1, KNCN,
ATP9A, PFN2, BAIAP2-DT, NCAM2, TSPYL4, KHDRBS2, SP9, SEPTIN3, SVOP, CRACDL, MAP1A, AGBL4, CDK5R1, DLGAP3, YWHAH, CSMD1, TSPYL1, RTP5, GDAP1, CELF4, NYAP1, YWHAG, SYNJ1, CHRM1, TMEM196,
SCN3A, PRKAR1B, LINC02525, NAP1L5, CACNG8, SCN3B, WDR7, LYRM9, KCNF1, SEPTIN5, FBLL1, CTXN2, ERC2, THRA, RAB3A, MAPK10, PTPRD-DT, ATP2B1-AS1, MOAP1, PPP3CA, SPRYD3, BRINP1, SULT4A1, SMIM10L2B, CASKIN1,
STOML1, LRRTM4, LIN28B-AS1, CTNNA2, DOK6, FKBP1B, THY1, PPP2R2C, SLC35F1, SMIM10L2A, ADGRB1, INA, SCAMP1, LINC02389, GPRASP3, CYP46A1, LRTM2, ARPP19, GRM5, CENPVL3, INSYN2A, FAM81A, CNTNAP5, CNTNAP2, CSMD2,
NRSN2, AP1S1, SYNPR, HAR1B, LRRC4B, LANCL2, DPP10, LINC00488, KIRREL3, PABPC1L2B, SLC25A23, GABRA2, NAP1L3, LGI1, KRT222, DGKB, YJEFN3, NORAD, MLLT11, SERPINI1, KIAA0319, ZNF365, LINC00290, TMEFF1, LINC01793,
DLL3, GUCY1B1, LY6H, NECAP1, SYNGR3, CADM2, NAP1L2, GDAP1L1, DNAJC6, INPP5F, ACOT7, NDFIP1, TMEM59L, NELL2, KCNJ4, GRIN1, CPNE6, ZIM2-AS1, MMP17, SCOC, CIT, FAM171B, HSD11B1L, NOL4, CREG2
